Transcription factor: ZNF362 (zinc finger protein 362)
Species: Homo sapiens
Database: ChEA3, ARCHS4 co-expression library
Content: the 300 genes whose expression follows the factor's most closely across public RNA-seq samples

Co-expressed genes (300):
PLEKHG5 ST6GALNAC6 KRT8P27 OR10AH1P UNC93B8 GAS2L1 DUX4L37 AXIN1 CICP5 MAF1 NANOGP7 DUX4L17 PRSS46P CPXM1 FGFR3P1 OR2AI1P MAPKAPK2 RAB11B THRA DLGAP3 MARCKSL1 DUX4L46 ZNF358 OR4C3 ATN1
CIC PRR12 DCHS1 BTBD2 DUX4L27 MXD4 DUX4L26 IGHVII-53-1 ATG14 PTOV1 NLGN2 CICP26 HLA-DQB3 RERE MLLT1 EXOSC4 PRKACA SKI FBRSL1 PPP2R3B SLC35E2B PIP5K1C ZMIZ1 PRRC2B SLC4A3
WIZ TULP3P1 ISYNA1 GNAI2 SYNGAP1 TTYH3 NYNRIN ZNF865 MAP7D1 SELENON GDI1 DLGAP4 PLCG1 TMEM94 TLE5 STK25P1 CCT8L2 ADD1 KY SSBP3 PACS2 DUX4L21 OR6K6 WDTC1 PTMS
PRR36 DVL3 CNTFR SORBS3 MTA1 PACS1 LTBP3 ADGRL1 RNF44 PBX2 B4GALNT4 HDAC5 OBSL1 TNRC18 PKN1 ULK1 TMEM259 SOX12 PIK3R2 MGRN1 RAI1 PHC2 CIRBP HNRNPUL1 SGSM2
ARHGAP33 ATP6V0C MEGF8 PTPRS SSBP4 SLC66A2 SF1 STRN4 ACAP3 OR4G1P DTX3 CHD3 NCOR2 PLPPR2 ZMIZ2 ASPG ZSCAN18 STMN3 KRI1 ZNF513 PPDPF SMARCD3 ADAMTS7 LRP3 GIGYF1
MBOAT7 MARK4 SNRNP70 NCKAP5L TRIM8 CLIP3 MTCL2 TMEM198 FAM171A2 ANO8 TP53I11 CLIP2 NOTCH1 DGCR2 FBXL19 OR3A3 FAM168A ARID1A ZYX SMARCB1 MAPK8IP3 LLGL1 CLEC11A AUTS2 DPYSL5
EFS MTSS2 FBRS H1-10 GNB1 RALY ZNF512B PHF2 PPP1R9B CRTC1 SMARCA4 MIB2 GPSM1 NFIX NPEPL1 DAB2IP MED25 CSNK1G2 GSK3A ERF LRRC4B EXOC7 NALF2 MAGED1 LDB1
ADAMTS10 ARHGEF17 ZFAND3 LENG8 DPYSL4 OLFM2 HS6ST1 CYCS PCDHGB7 GIT1 DDX21 RAB11FIP3 APBA2 MAGED4B AKAP8L SLC25A6 TSC2 CADM4 RGL2 FLOT2 EVI5L CTDNEP1 RTL8C SF3A2 PPP1R12C
ZNF219 PALM IQSEC1 NME4 VPS4A ARL8A VPS16 ZC3H7B ZNF423 HCFC1 LMF2 PRRC2A INPPL1 TAOK2 SDC3 PHF21A ZNF777 AEBP1 NR2F1 TSC22D4 YPEL3 BGN PCGF2 NOTCH3 SREBF2
TNK2 ZNF853 EHMT2 ZDHHC8 ADGRA2 CELSR2 DCTN1 RXFP3 OR6Q1 SLC25A29 JUND PTPRA MIDN TSPAN11 SCARF2 SLC44A2 SBF1 LZTS2 DBN1 TCEA2 PTPN23 CLSTN3 VASH1 CBFA2T3 ULK3
DGKZ DYNLL2 PLXND1 CLSTN1 SMARCC2 SCAF1 RIN3 MAP3K11 LKAAEAR1 UBTF TNS2 MARK2 CELF3 CABIN1 NFATC4 NOP53 EIF2S1 SLC27A3 ZNF618 IZUMO4 CACNG7 ARHGEF40 UBA1 TIMM17A RCOR2
PABPN1 MICAL1 FAM234A FBXL7 MACROH2A2 TBKBP1 HDAC7 DDAH2 ATXN2L POU3F3 GRK2 IRF2BP1 TUBB2B UBALD1 TVP23B MDFI ZNF862 AP2A2 RFX1 TRIOBP CHERP CTXN1 IDH2 ADGRB2 GNB2
